(+)-Canadine
Homo sapiens, Probes & Drugs

Targets (5):
- CYP1A2 (cytochrome P450 family 1 subfamily A member 2): biochemical pActivity 5.8
- CYP3A4 (cytochrome P450 family 3 subfamily A member 4): biochemical pActivity 5.1
- CYP2C19 (cytochrome P450 family 2 subfamily C member 19): biochemical pActivity 5.9
- CYP2D6 (cytochrome P450 family 2 subfamily D member 6 (gene/pseudogene)): biochemical pActivity 7.2
- LMNA (lamin A/C): biochemical pActivity 6.45
